# mosaic variegated aneuploidy syndrome 7 with inflammation and tumor predisposition

Organism: Danio rerio
Source: Alliance of Genome Resources disease annotations
Evidence codes: IEA electronic annotation

A mosaic variegated aneuploidy syndrome that is characterized by increased susceptibility to benign and malignant neoplasms beginning in early childhood that has material basis in compound heterozygous mutation in the MAD1L1 gene on chromosome 7p22.

Associated genes (1):
- mad1l1 (mitotic arrest deficient 1 like 1): implicated via orthology, IEA based on MAD1L1 (Hsa)

Identifier: DOID:0060982
Synonyms: mosaic variegated aneuploidy syndrome 7; MVA7
Parent terms: is a mosaic variegated aneuploidy syndrome; is a Tumor Predisposition Syndrome
